Organism: Homo sapiens
Source: CellMarker 2.0
Tissue: Embryo
Condition: normal

Marker genes (2):
- PECAM1 (platelet and endothelial cell adhesion molecule 1): review (PMID 32728695)
- CD34 (CD34 molecule): review (PMID 32728695)

Cell type: Foetal endothelial cell, Embryo
Papers: New era of trophoblast research: integrating morphological and molecular approaches. Human reproduction update 2020 (PMID 32728695)
